Transcription factor: IKZF2 (IKAROS family zinc finger 2)
Species: Homo sapiens
Database: ChEA3, Enrichr query co-occurrence library
Content: the 300 genes that most often appear with the factor in gene lists submitted for enrichment analysis

Co-occurring genes (299):
NCOA3, AURKB, EGR1, ARID5B, CXCL10, PTP4A3, SATB1, BHLHE40, SERPINB8, DLEC1, ETS1, PRDM1, RORA, ARL4C, LRIG1, HOOK1, THBS1, PXDN, HOOK2, FOS, BCL6, TCF7L2, DDIT4, MAF, HHAT,
TENT5C, CCND2, ATF3, NR4A2, STAT1, ABCA1, DUSP6, JUN, MEF2C, RUNX1, CXCR4, CDK6, ST8SIA4, GATA3, PIK3R1, IFIT3, EPHA4, DDR2, PBX1, TINAGL1, IGFBP5, GBP2, BCL2, ATXN1, TNFAIP3,
TNS1, PLPPR3, PTGS2, SGK1, VAV3, KLF6, IFIT2, ZEB2, CELSR1, BTG2, KLF4, BCL11A, TOX, ITGA6, NFIA, AHNAK, ITGA4, TXNIP, RGS2, TRPS1, ATP8A1, SSBP2, FOXP1, IFIT1, PIGU,
SOX4, TNFSF10, RASGRP1, LEF1, BACH2, PRKCSH, PDPK1, AFF3, EFNA2, ABLIM1, EGR2, CDKN1A, FN1, ARRDC3, TENT5A, LMO7, NFKBIZ, SMIM29, SORL1, NIBAN1, PDE4B, TGFBR3, RUNX2, ZBTB20, IFIH1,
SOCS2, DOCK10, ATP1B1, INPP4B, PAG1, HIVEP2, DST, HECA, CTDSP2, ALCAM, LPP, ATP2B4, SLC7A11, MLLT3, ITGB8, NRP1, KLF12, NABP1, ITM2C, EMP1, NRIP1, ANXA1, UTRN, DUSP12, CD274,
FOXO1, BCL11B, IRF1, HDAC9, DUSP10, DDX60, ID2, CD44, MRTFA, DUSP5, MYB, CD55, IL1R1, ZFHX3, MEIS1, AHR, IL7R, IQGAP2, NDRG1, RSAD2, LIFR, NELL2, NFATC2, IFI44, DPP4,
PDE4D, SAMD9L, FKBP5, NAV2, IGF1R, SOCS3, FOSL2, XAF1, FRY, PCDHB16, TRAF3, ID3, PMAIP1, CBLB, SETBP1, PLXDC2, IRS2, PRNP, TNIK, BCL2L11, FLNB, SYTL2, TRIB2, SLC40A1, MYC,
IRF8, CITED2, ZFP36L1, ITPR1, ZBTB16, PHLDA1, RAB27B, PCDH7, MXD1, STK17B, TET2, DPYSL2, NEDD9, NR3C1, DUSP4, ZEB1, MLF2, FYN, FBXO32, METAP2, KLF7, STAT4, BMF, NT5E, PARP8,
CFH, FGFR1, CYP1B1, SYNE2, CPA4, SERPINE2, PTPN13, CHEK2, CPM, CD83, RGS1, CELF2, DHRS3, SESN3, PLXNC1, COLEC11, SMAD3, ST6GAL1, KIT, VIM, JAG1, TNC, ARAP2, FZD9, SLFN5,
VCAN, IL6ST, PTGER4, PLA2G4A, S1PR1, CADPS2, BIRC3, TMCC3, VEGFA, ANK1, SYNE1, LGALS13, IGFBP3, CD74, IRS1, MAFB, KLHL24, NFIB, HPGD, PMEPA1, EPAS1, SGK3, GADD45B, TNS3, MGAT4A,
CHD6, GBP4, PDGFC, KLF5, PGAP1, FBN1, MAML3, PLAGL1, SELENOP, GRAMD2B, VSIG2, POLR1G, PRKCH, PDE5A, ICAM1, SELL, PHACTR2, BTG1, TIMP3, RABGAP1L, KITLG, MBNL1, PKN1, ADAM19, NAV1,
PLXNA2, ANK3, TIAM1, MSI2, EMB, KCTD12, IL1RAP, MYBL1, SOX6, YPEL2, CRIM1, GCNT1, RIPOR2, CSF1, IFITM1, GLUL, ITPR2, HOOK3, ANKRD44, TGFBR2, MAST4, PARP14, TGFB2, FRMD4B
